GO term: secondary active monocarboxylate transmembrane transporter activity
Species: Danio rerio
Database: Gene Ontology annotations
Description: Catalysis of the movement of a monocarboxylate, any compound containing a single carboxyl group (COOH or COO-), by uniport, symport or antiport across a membrane by a carrier-mediated mechanism.
Identifier: GO:0015355
Parent terms: is a secondary active transmembrane transporter activity; is a carboxylic acid transmembrane transporter activity
Child terms with annotated genes: gamma-aminobutyric acid:sodium:chloride symporter activity (10); bile acid:sodium symporter activity (2); lactate:proton symporter activity (1); gamma-aminobutyric acid:proton antiporter activity (1)
Aspect: molecular function
Evidence codes: IDA direct assay

Genes annotated directly (2):
- slc5a8l (solute carrier family 5 member 8, like): enables, IDA PMID:17255103
- slc5a12 (solute carrier family 5 member 12): enables, IDA PMID:17255103

Further genes annotated to more specific terms (14):
- si:ch211-117c9.5 (si:ch211-117c9.5)
- si:ch211-132b12.2 (si:ch211-132b12.2)
- si:ch211-132b12.3 (si:ch211-132b12.3)
- si:ch211-132b12.6 (si:ch211-132b12.6)
- si:dkey-126h10.1 (si:dkey-126h10.1)
- slc10a1 (solute carrier family 10 member 1)
- slc10a4 (solute carrier family 10 member 4)
- slc16a3a (solute carrier family 16 member 3a)
- slc6a1a (solute carrier family 6 member 1a)
- slc6a1l (solute carrier family 6 member 1, like)
- slc6a22.1 (solute carrier family 6 member 22, tandem duplicate 1)
- slc6a6a (solute carrier family 6 member 6a)
- slc6a8 (solute carrier family 6 member 8)
- zgc:158427 (zgc:158427)
